Organism: Homo sapiens
Source: Harmonizome dataset DisGeNET Gene-Disease Associations
Set type: disease
Association: gene-disease associations curated from genetic association studies
Measurement: genetic association by data aggregation from genome-wide association and other genetic association studies

Genes (10):
- CAMTA1 (calmodulin binding transcription activator 1)
- CDKN2A (cyclin dependent kinase inhibitor 2A)
- HRAS (HRas proto-oncogene, GTPase)
- KRAS (KRas proto-oncogene, GTPase)
- PIK3CA (phosphatidylinositol-4,5-bisphosphate 3-kinase catalytic subunit alpha)
- PLCG1 (phospholipase C gamma 1)
- PTEN (phosphatase and tensin homolog)
- QTRT1 (queuine tRNA-ribosyltransferase catalytic subunit 1)
- TP53 (tumor protein p53)
- USP14 (ubiquitin specific peptidase 14)

Gene list: Angiosarcoma Of Liver
Link: https://www.disgenet.org/browser/0/1/0/C0345907
